# PMC7945586-pr0c00758 Si 004.xlsx-Up-regulated proteins-Gene Name

Organism: Homo sapiens
Source: Enrichr library Rummagene signatures
Set type: gene sets mined from supplementary tables of open-access papers
Resource: https://rummagene.com/

Labelled up (36):
H1-0, CIRBP, PSMB10, PGAP1, CAV2, TP53I11, SLC41A3, NDUFB11, DAD1, HMGCS1, SIRT3, PSMB9, IFIH1, MTMR14, HKDC1, AKT2, METTL9, CAV1, SRSF3, CENPH, C3, VWA5A, HSD17B2, CLPTM1L, ARHGEF10L,
ITPR3, ITPR2, LDLR, ATP5F1D, SEC11A, DDAH2, ITGA2, SLC11A2, ACSS3, S100A6, DHDH

Study: PMC7945586
